Organism: Caenorhabditis elegans
Source: WormEnrichr library GO Biological Process GeneRIF Predicted zscore
Set type: genes predicted for the term from their co-expression with genes already linked to it

Genes (200):
adpr-1, ama-1, apc-1, apc-17, arid-1, aspm-1, athp-1, athp-2, atl-1, atm-1, attf-3, B0511.12, bltp-2, btf-1, C09D4.4, C18H2.2, C27F2.7, C28A5.1, C30G12.6, C32D5.10, C50F2.2, cand-1, catp-6, ced-7, cip-2A,
citk-2, clk-2, cmtr-1, cogc-1, cpsf-1, cyk-3, D1044.6, daf-15, daf-2, dcaf-1, ddx-19, depd-5, dgk-4, dhc-1, dna-2, dock-11, dog-1, duo-1, ecps-1, eel-1, egl-45, ego-1, F01G4.4, F09E5.10, F45F2.10,
F54B3.1, fhip-1, fnip-2, gcn-2, gei-6, gex-3, glp-1, gon-4, gsox-1, hcp-1, hecd-1, herd-1, heri-1, him-1, hrpk-2, hrpu-1, hum-2, icp-1, ints-1, ints-2, K05C4.4, K06B9.4, klp-18, klp-19, let-363,
let-711, let-716, let-765, lex-1, lin-13, lin-36, lin-38, lpd-3, lrg-1, lst-6, M03C11.3, M04F3.5, magu-1, mask-1, mel-28, met-2, mrck-1, mre-11, msh-5, msh-6, mtk-1, mut-7, nefr-1, nfi-1, nmy-2,
npp-10, npp-12, npp-14, npp-15, npp-21, npp-3, npp-6, par-3, par-4, phka-1, picd-1, pis-1, pole-1, polq-1, ppm-1.D, pqn-87, prp-8, psme-4, R05D3.12, R119.1, rbc-2, rde-1, rgr-1, rig-4, rin-1,
rmh-1, rod-1, rrf-3, rtel-1, sas-1, sax-7, scc-1, scc-2, scc-3, scpr-1, sel-5, set-16, set-5, set-9, sftb-1, sin-3, sinh-1, smc-3, smc-4, smc-6, smgl-1, smgl-2, snf-6, snpc-4, snrp-200,
spd-5, spt-5, ssl-1, sur-2, T11G6.5, T14B4.1, T24B8.7, T26A5.2, taf-1, taf-6.2, tcer-1, tftc-1, thoc-2, tim-1, tmem-131, toe-1, top-2, tra-2, trr-1, ttc-17, ubr-1, ubr-4, ubr-5, unc-40, unc-71,
utp-20, vab-1, vps-11, vps-13D, vps-16, vps-18, vps-8, wnk-1, wrn-1, xpc-1, xpd-1, Y35H6.3, Y48G1C.8, Y50D7A.8, Y53F4B.9, Y57A10A.4, Y71G12B.13, Y75B8A.13, Y79H2A.3, Y79H2A.4, ythc-2, zfr-1, ZK688.5, znfx-1, zyg-9

Gene set: regulation of gene expression, epigenetic (GO:0040029)
